Organism: Homo sapiens
Source: miEAA, NPInter mature

microRNAs (30):
- hsa-miR-1251-5p
- hsa-miR-1264
- hsa-miR-1267
- hsa-miR-15a-3p
- hsa-miR-16-1-3p
- hsa-miR-184
- hsa-miR-1913
- hsa-miR-195-3p
- hsa-miR-20a-3p
- hsa-miR-302a-3p
- hsa-miR-3134
- hsa-miR-3145-3p
- hsa-miR-3156-5p
- hsa-miR-3177-3p
- hsa-miR-324-3p
- hsa-miR-374b-3p
- hsa-miR-4269
- hsa-miR-4282
- hsa-miR-449b-3p
- hsa-miR-515-3p
- hsa-miR-516b-3p
- hsa-miR-519e-3p
- hsa-miR-544a
- hsa-miR-548g-3p
- hsa-miR-548u
- hsa-miR-590-3p
- hsa-miR-651-5p
- hsa-miR-653-5p
- hsa-miR-766-3p
- hsa-miR-92b-3p

microRNA set: B3GNT3
